# calcium ion transmembrane transport via high voltage-gated calcium channel

Organism: Mus musculus
Source: Gene Ontology annotations
Aspect: biological process
Evidence codes: ISO sequence orthology; ISS sequence or structural similarity

A process in which a calcium ion is transported from one side of a membrane to the other by means of a high voltage-gated calcium channel.

Genes annotated directly (3):
- Cacna2d1 (calcium channel, voltage-dependent, alpha2/delta subunit 1): involved in, ISS; ISO
- Cacna1c (calcium channel, voltage-dependent, L type, alpha 1C subunit): involved in, ISS; ISO
- Cacnb3 (calcium channel, voltage-dependent, beta 3 subunit): involved in, ISS; ISO

Identifier: GO:0061577
Parent terms: is a calcium ion transmembrane transport
